Organism: Homo sapiens
Source: Harmonizome dataset GeneRIF Biological Term Annotations
Set type: biological term
Association: gene-biological term associations from literature-supported statements describing functions of genes
Measurement: association by literature curation

Genes (43):
BCL10, RIPK2, TRAF3, RELA, SHARPIN, MAPKAPK2, TNF, CSK, NMRAL1, RUSC1, SQSTM1, USP10, MAFIP, CD40, CFLAR, IKBKE, TANK, NSFL1C, UBC, TRAF7, USP7, RNF31, MAVS, REL, CYLD,
RIPK1, TRAF6, NFKB1, NCOA3, ATM, TRIM14, IKBKB, MAPK14, IKBKG, CHUK, UBE2N, EPAS1, SENP2, TRA, MAP3K7, TRIM23, UBD, PIAS4

Set: nemo
